secondary gustatory nucleus medulla oblongata
Danio rerio, Alliance of Genome Resources curated wild-type expression

Identifier: ZFA:0000278
Parent terms: is a hindbrain nucleus; part of medulla oblongata; part of gustatory system
Aspect: zebrafish anatomy

Genes expressed here (1):
- gdnfa (glial cell derived neurotrophic factor a): (Adult, RNA in situ) PMID:18072082; (Adult, immunohistochemistry) PMID:18072082
